# diphosphomevalonate decarboxylase activity

Organism: Canis lupus familiaris
Source: Gene Ontology annotations
Aspect: molecular function
Evidence codes: IBA biological aspect of ancestor; IEA electronic annotation

Catalysis of the reaction: (R)-5-diphosphomevalonate + ATP = ADP + CO2 + H+ + isopentenyl diphosphate + phosphate.

Genes annotated directly (1):
- MVD (mevalonate diphosphate decarboxylase): enables, IEA; IBA

Identifier: GO:0004163
Parent terms: is a carboxy-lyase activity
